S-METHYLISOTHIOUREA SULFATE
Homo sapiens, Probes & Drugs

Targets (9):
- BLM (BLM RecQ like helicase): biochemical pActivity 8.55
- CYP2C19 (cytochrome P450 family 2 subfamily C member 19): biochemical pActivity 6.2
- CYP2D6 (cytochrome P450 family 2 subfamily D member 6 (gene/pseudogene)): biochemical pActivity 7.3
- KDM4E (lysine demethylase 4E): biochemical pActivity 4.4
- MAPK1 (mitogen-activated protein kinase 1): biochemical pActivity 4.6
- NOS1 (nitric oxide synthase 1): biochemical pActivity 6.8
- NOS2 (nitric oxide synthase 2): biochemical pActivity 5.52
- NOS3 (nitric oxide synthase 3): biochemical pActivity 5.16
- NPSR1 (neuropeptide S receptor 1): biochemical pActivity 5.2
